cytoskeletal protein-membrane anchor activity
Drosophila melanogaster, Gene Ontology annotations

The binding activity of a molecule that brings together a cytoskeletal protein or protein complex and a plasma membrane lipid or membrane-associated protein, in order to maintain the localization of the cytoskeleton at a specific cortical membrane location.

Identifier: GO:0106006
Synonyms: cytoskeletal protein to membrane recruiting activity
Parent terms: is a cytoskeletal adaptor activity; is a protein-membrane adaptor activity
Aspect: molecular function
Evidence codes: IBA biological aspect of ancestor; IMP mutant phenotype

Genes annotated directly (5):
- asl (asterless): contributes to, IBA
- Hip1 (Huntingtin interacting protein 1): enables, IBA
- by (blistery): enables, IMP PMID:15030759
- DCTN2-p50 (Dynactin 2, p50 subunit): contributes to, IBA
- Arp1 (Actin-related protein 1): contributes to, IBA
